microRNA set: chr1 195037040 195037634
Species: Mus musculus
Database: miEAA, miRBase Cluster precursor

microRNAs (2):
mmu-mir-29b-2 mmu-mir-29c
